Organism: Mus musculus
Source: Alliance of Genome Resources disease annotations
Evidence codes: IEA electronic annotation; TAS traceable author statement

Associated genes (1):
- Litaf (LPS-induced TN factor): implicated, TAS (Litaf<tm1.1Cwc>) PMID:23576546 | implicated via orthology, IEA based on LITAF (Hsa)

Disease: Charcot-Marie-Tooth disease type 1C
A Charcot-Marie-Tooth disease type 1 that has material basis in heterozygous mutation in the LITAF gene on chromosome 16p13.
Identifier: DOID:0110151
Synonyms: Charcot-Marie-Tooth disease, demyelinating, type 1C; CHARCOT-MARIE-TOOTH DISEASE, TYPE IC; Charcot-Marie-Tooth neuropathy, type 1C; CMT1C; CMT, slow nerve conduction type C; hereditary motor and sensory neuropathy type 1C
Parent terms: is a Charcot-Marie-Tooth disease type 1; is a autosomal dominant disease
